Organism: Macaca mulatta
Source: Gene Ontology annotations
Aspect: molecular function
Evidence codes: IBA biological aspect of ancestor; IDA direct assay; IEA electronic annotation

Genes annotated directly (3):
- SLC18A1 (solute carrier family 18 member A1): enables, IBA
- SLC18A2 (solute carrier family 18 member A2): enables, IBA
- SLC6A4 (solute carrier family 6 member 4): enables, IDA PMID:11223167; IBA; IEA

GO term: serotonin:sodium:chloride symporter activity
Enables the transfer of a solute or solutes from one side of a membrane to the other according to the reaction: serotonin(out) + Na+(out) + Cl-(out) = serotonin(in) + Na+(in)+ Cl-(in).
Identifier: GO:0005335
Synonyms: serotonin transmembrane transporter activity; sodium/serotonin symporter activity
Parent terms: is a monoamine transmembrane transporter activity; is a sodium:chloride symporter activity
